Organism: Xenopus tropicalis
Source: Gene Ontology annotations
Aspect: biological process
Evidence codes: ISS sequence or structural similarity

Genes annotated directly (1):
- lmbrd1 (LMBR1 domain containing 1): acts upstream of or within, ISS

GO term: insulin receptor internalization
A receptor-mediated endocytosis process that results in the movement of an insulin receptor from the plasma membrane to the inside of the cell.
Identifier: GO:0038016
Parent terms: is a receptor internalization
